# branchiootorenal syndrome

Organism: Rattus norvegicus
Source: Rat Genome Database disease ontology annotations
Evidence codes: ISO sequence orthology; ISS sequence or structural similarity

A syndrome characterized by branchial arch anomalies (branchial fistulas, clefts, or cysts), hearing impairment, structural defects of the outer, middle, and inner ear, and renal abnormalities.

Genes annotated directly (5):
- Six1 (SIX homeobox 1): ISO from CTD; ISO PMID:15141091; ISO PMID:17637804; 4 more
- Six5 (SIX homeobox 5): ISO from CTD
- Clrn1 (clarin 1): ISO from ClinVar PMID:28492532
- Eya1 (EYA transcriptional coactivator and phosphatase 1): ISO from ClinVar PMID:10429368; ISO from CTD PMID:12834866; ISO PMID:16491411; 3 more
- Tfap2a (transcription factor AP-2 alpha): ISO from CTD PMID:19685247

Further genes annotated to more specific terms (5):
Glo1, Greb1l, Kmt2d, Pax1, Scn5a

Identifier: DOID:14702
Synonyms: BOR syndrome; branchio-otorenal dysplasia; branchiootorenal dysplasia; BRANCHIOOTORENAL SPECTRUM DISORDERS; Branchio-Oto-Renal Syndrome; Branchio-Otorenal Syndrome
Parent terms: is a autosomal dominant disease; is a chromosomal disease; is a syndrome; is a Premature Aging; is a Multiple Abnormalities
Child terms with annotated genes: branchiootic syndrome (4); branchiootorenal syndrome 1 (2); branchiootorenal syndrome 2 (2); Otofaciocervical Syndrome 2 (1); Otofaciocervical Syndrome 1 (2); BRANCHIAL ARCH ABNORMALITIES, CHOANAL ATRESIA, ATHELIA, HEARING LOSS, AND HYPOTHYROIDISM SYNDROME (1)
